microRNA set: GO0071493 cellular response to uv b
Species: Mus musculus
Database: miEAA, miRWalk GO mature

microRNAs (1):
mmu-miR-324-3p
